# androgen binding

Organism: Gallus gallus
Source: Gene Ontology annotations
Aspect: molecular function
Evidence codes: IEA electronic annotation; ISS sequence or structural similarity

Binding to an androgen, a male sex hormone.

Genes annotated directly (2):
- AR (androgen receptor): enables, IEA
- SLC39A9 (solute carrier family 39 member 9): enables, IEA; ISS

Identifier: GO:0005497
Parent terms: is a hormone binding
